# radial glia-guided pyramidal neuron migration

Organism: Homo sapiens
Source: Gene Ontology annotations
Aspect: biological process
Evidence codes: ISS sequence or structural similarity

The radial migration of a pyramidal neuron along radial glial cells.

Genes annotated directly (1):
- MEST (mesoderm specific transcript): involved in, ISS

Further genes annotated to more specific terms (4):
DISC1 ADAT2 ZMIZ1 ADAT3

Identifier: GO:0140650
Synonyms: radial glia-dependent neuronal migration
Parent terms: is a neuron migration
Child terms with annotated genes: pyramidal neuron migration to cerebral cortex (4)
